Organism: Homo sapiens
Source: Harmonizome dataset ChEA Transcription Factor Binding Site Profiles
Set type: transcription factor binding site profile
Association: gene-transcription factor binding site profile associations from low-throughput or high-throughput transcription factor functional studies
Measurement: association by data aggregation

Genes (804):
PIP4K2A, FASTKD2, FBXO27, SPA17, EIF4EBP1, FZD8, CASP3, SNX10, STK35, RPE, SINHCAF, CTF1, RIC1, YWHAB, ATP5MC2, FUT9, ABLIM1, SLC2A9, NDUFAF5, ETFB, SLC23A2, NKIRAS1, OTOP1, CRMP1, ALDH1B1,
RASGRP2, MCTS1, LMX1B, EIF4H, SF3B1, WDR20, GSR, SLC12A4, AGPAT1, WSB2, NSL1, HESX1, PCSK1, NUP85, BACH1, EVX1, PDCL, CNIH1, LBR, RPL15, TRIP10, IRX2, WASHC5, HK2, TMEM184B,
ZNF608, GNL3L, C9orf40, SPAG7, PPP6C, PARP1, HIP1R, LPP, TLCD5, ELK1, RAB8B, ZNF146, MMP14, LMBR1, TMEM138, LNPEP, RAB3IP, MAP7, SPINT2, SLC15A1, LUZP1, IGF2BP2, HLF, CCN1, SCGB3A1,
RPL30, TMEM160, DLX6, ARIH1, DEK, FAM81A, UFM1, MTFR1, PHKB, CKS2, ICAM4, MYOF, SUMO3, ZBTB44, HS2ST1, SLC2A3, GSX2, USP4, ERAS, LSM12, ST8SIA1, SLC37A3, MRPL52, NOP56, ING4,
TSPAN9, USP49, RTCA, UBXN6, TBL2, TBL1XR1, TRPM7, PRPS1, AGTRAP, ELOC, SNX32, ZNF565, CBX1, HYPK, LEMD2, PORCN, FKBP5, R3HDM1, PRR13, DIPK2A, R3HCC1L, CDC42EP4, FERD3L, PCSK1N, NBR1,
HUWE1, FOLR1, ESF1, TBCK, CSRP2, WWC2, RPL18, NKAIN4, DCLK2, DAPK1, SMCR8, COQ7, PPP1R1A, MTDH, PLCE1, YWHAG, ZFC3H1, PHF12, DAXX, FANK1, SCARB2, TFPT, FLCN, BRCA1, PRCC,
CNOT6, CASQ2, HNRNPUL1, LDB1, RNF5, SERINC5, ENO1, CPEB4, TIAL1, TRIM32, TMEM45A, DMRTA2, CAPN7, WDR82, TMEM60, SNRPN, PTGR3, LIAS, STC2, ZFP57, ORMDL2, TBC1D10B, NOTUM, ATP6V1B1, ZBTB46,
FBN2, CHORDC1, AAMDC, DIAPH3, MAML1, MATN1, MTF2, UBE2B, VSTM5, IDUA, HEATR1, KLHL26, ITGA9, C2CD3, TEAD4, SUSD6, HDIP1, SLC7A7, FASTKD4, DYNLT2, TANC1, SFXN3, TRIM66, EGLN1, ZBTB16,
GMFB, ZNF444, PPME1, MIER1, LUC7L3, RNF182, LCA5, SIRT6, NSA2, ACP3, SHCBP1L, KLF5, COASY, EIF2AK3, ERCC4, ATP1A3, SIAE, TUBB2B, BRIP1, L3MBTL2, SP1, SEPSECS, COL18A1, PPP2R2B, TNFSF13,
MRPL11, NSMCE2, F13B, DEPTOR, SYPL2, FECH, SAMD4B, COL4A2, LRRTM3, SHC1, OBSL1, NFE2L1, DMTN, RPL3, CEMIP2, EPHX3, TSHZ1, ZCRB1, FAM20B, TLE3, LRRC23, MZF1, KBTBD12, PTCH1, HEXIM1,
C6orf118, KIF23, RIOX2, MBLAC2, WDR19, SACK1E, CDCA8, GIT2, CLYBL, SLC41A1, PSMD7, MED21, SDR9C7, USF1, CELSR3, CCDC174, PTPN3, C9orf50, HDGFL2, SLC37A1, SFRP5, TMEM87B, SLC39A14, GCNT2, SRI,
ACSM4, GRAP2, NTMT1, RARG, DESI1, RIGI, TOMM40L, FLAD1, MEIS2, MED24, KCNH7, SEC63, CENPO, NOCT, CBX5, TUBB, EIF4E1B, SLCO4C1, OS9, ZMYND11, CXCR4, PKM, BMI1, RB1, PGA5,
HNRNPLL, MDC1, BTF3L4, MGRN1, CSRNP1, SLC25A36, CDKN1B, PTCH2, RMND5B, DLL1, FTSJ3, PPP1R14A, NAPA, PDE1A, TACC1, FBXL4, DDAH1, APOC1, TGIF2, PLEKHF2, ZNF566, KDM3A, ERH, TLE6, FRS2,
CALM3, RAD23B, HMGCR, GBP5, LPIN1, C1orf54, ZW10, SREBF2, TUBA1B, THRA, SLC1A3, SLC26A2, CRIPTO, RAB1A, SLX4IP, PDE6D, TUFT1, SFXN1, ALG14, EIF3L, SLC13A2, RPL9, MAGEH1, SOX12, PPP1R3F,
NUMA1, CDK16, KCMF1, PMPCB, SLC25A27, MAX, PER1, PRR11, ZKSCAN5, ULK1, SMAD2, TIMM17B, GNAI3, LRRC28, PDHA1, OSBP, RNF4, ADGRA2, MBOAT7, NSUN6, FBXO7, PRAM1, ZDHHC1, FLI1, RSF1,
PODXL, TBX20, MLH3, PPP1R15B, RAB39A, ARID3B, UPF2, TNPO1, SH3BP5L, CIC, PEAK1, MKKS, MYL4, TMEM39A, EZH1, FBXL3, ZNF76, PDCD7, TM9SF4, KCNMB2, TRAF7, ODAD3, MYH9, PIM1, PPM1B,
LHX1, RBBP7, AKIP1, RECQL5, NDUFA9, SETD5, NASP, TRIM36, NAA38, RBM4, NRSN2, NCOA4, ZC3H4, TRMT10B, TFE3, HMG20A, PRKG2, IER3, PCCB, MRAS, CXXC1, SAP30BP, SMS, PHF20, GALNT1,
MLLT6, CCDC9, EIF2S2, ARHGAP28, HS6ST2, CDS2, SUGCT, SLITRK5, B4GALNT2, GPSM2, ZBTB5, SEMA5B, RCOR2, DDIT4L, NKAIN3, ZFP37, RAB9A, LMBRD2, H1-5, SPATS1, CCNK, RALGPS2, MB21D2, CLEC11A, ICAM5,
SARNP, PAK4, ZFYVE1, OLFML2A, KNTC1, MARS2, DSTYK, SH3YL1, MLXIP, BLVRB, COQ10A, CAMK2N1, METTL8, LRRC39, TOMM70, PRICKLE3, ARID4B, ANKFY1, YPEL2, ZBTB2, B4GALT1, PIF1, KMT5C, ZDHHC17, TFRC,
SRSF3, ACTRT2, TDP2, AVPI1, USPL1, PXMP2, GAD1, SAE1, IPO5, BPHL, UBAP2, RAI1, RPS19, GRN, TBC1D13, ARHGAP1, POLR2D, FGB, CLDN5, SNRNP48, PHACTR1, RAPGEF1, PLA2G6, C9orf152, HNRNPAB,
PTH2R, CSN1S2AP, ZBTB6, VGLL4, UBB, XPO1, CKS1B, NEK3, ANKRD34A, STAT4, WIZ, TTC8, ERG28, WIPI2, GPR19, STAC2, NUCKS1, TEX264, SLC35B4, PACSIN2, SPIC, FLOT1, TOMM22, NUP54, GLG1,
CDK5RAP2, IRAG2, BCAT2, RHOF, ENOPH1, MACO1, RSRC2, PRIMPOL, PSMC5, HNRNPL, ID1, KATNB1, LIMK2, TVP23B, KLHL2, KIF20B, TIMP1, ACP1, HOOK1, MIX23, MARCKS, NCK2, MAT2B, PCDHGC4, HACL2,
PSMB5, FUBP3, PLRG1, YWHAZ, ECHS1, SLC27A1, GMFG, HS3ST3B1, EML4, SERTAD3, H2BC14, ZFHX4, EIF1, SFMBT2, TCTN1, FBXO46, PPHLN1, CHID1, GLI2, AKAP3, ROR1, HNRNPK, ACKR3, TMEM98, UHRF2,
H2BC8, TLR3, ZNF180, APH1A, G6PC3, RBMX, PLEKHB2, RAB20, TICRR, CANX, DIXDC1, TPGS1, EXT1, TRIM8, GSK3A, CST3, CNOT10, APLP2, VPS53, KAT2A, TGDS, GSTA4, RRAS, EHBP1, DRC3,
TCL1A, PAIP2B, DUSP1, RANBP17, TCP11, INAVA, POLE, XRCC6, MYL6, MTUS1, CCDC14, PCDHGC5, MED25, ARL5B, GTF3A, CDC27, ZNF408, JAML, SLC6A1, CACYBP, PHF23, HMBOX1, IRAK1, RPL22L1, DEDD2,
MARK2, ABHD2, LDLRAD3, DSG2, SLC9A9, MAP10, DDIT3, GPC6, MAP6, PEF1, FZD2, HNRNPA1, KHDRBS1, AGO1, HMGA2, GPC4, MYO1E, DBT, CDKAL1, POLR3GL, DCAF17, NDUFB4, NUP153, ELK4, KLHL12,
RXFP3, FAM162A, CCDC106, KLHL5, ZNF274, TCEAL8, BLNK, ARMCX1, MAPK4, CYB5R5, EEF1AKMT2, RAB4A, NSUN4, RPA2, NFATC2IP, NECTIN3, ZRANB2, IVNS1ABP, MAMDC4, AIMP1, MDH1B, FANCG, ARHGEF18, UBXN8, NUPR1,
MYL11, ARL4A, ADAP1, TCEA3, LEPROT, PKIA, TIMP4, RPS17, TESK2, EPC1, TSPAN14, SEC16A, ITGA1, IGF1, COX20, RCN1, DNAAF9, ANKRD13A, RMI1, OSR2, APOA2, ZNF182, IFT70B, COPS7B, KIFC3,
UCHL1, UROD, MRPL15, ACP6, FBXL19, AKAP1, MTRF1L, SLC19A3, SEL1L, HAUS1, VLDLR, FKBP1B, WDR45, GPR83, PPP2R5C, ARHGAP26, GNA13, GGA2, DNAJC5, PLIN3, ZDHHC15, OAZ2, CHIC2, HECTD3, NDC1,
ZSWIM4, KCNJ8, NLK, COMMD3, KPNB1, GMEB2, IDH2, NQO1, ZNF143, CTSF, TSPAN15, EIF3B, GABARAP, UFC1, ARHGAP39, FLRT3, BCL7C, SPHK2, XK, DNAH8, RPS23, ATG14, BAIAP2, ACOT13, ST6GALNAC3,
SERTAD2, CPEB3, TCF3, BAZ2A, RAB11FIP5, MRPL37, TTLL5, DGKZ, MGAT1, LRRC2, DCAF4, GRSF1, OAS2, ZNF189, TIGD2, ATOSB, HADH, HIC2, SLBP, SECISBP2, EMC8, BLCAP, ANKMY2, GFM2, ETF1,
ATN1, CHRNA9, CALCOCO2, SKA2, S1PR2, ATP6V0C, METTL9, PLEKHG3, SOCS3, PARK7, POLE4, RFX4, TP53BP1, RAB19, EREG, G2E3, PDE6A, RIMOC1, KHSRP, AKT1S1, SSTR2, SBK1, CCKAR, ITGB6, BNIP1,
FGF8, LDHAL6B, MAP3K6, GJB5

Gene list: NANOG-21062744-HESC-HUMAN
Study: PMID:21062744
